Organism: Homo sapiens
Source: Enrichr library Virus-Host PPI P-HIPSTer 2020
Set type: human proteins that interact, or are predicted to interact, with a virus or viral protein
Resource: http://phipster.org/

Genes (66):
- ABCA1 (ATP binding cassette subfamily A member 1)
- ABCA10 (ATP binding cassette subfamily A member 10)
- ABCA12 (ATP binding cassette subfamily A member 12)
- ABCA2 (ATP binding cassette subfamily A member 2)
- ABCA3 (ATP binding cassette subfamily A member 3)
- ABCA5 (ATP binding cassette subfamily A member 5)
- ABCA6 (ATP binding cassette subfamily A member 6)
- ABCA7 (ATP binding cassette subfamily A member 7)
- ABCA8 (ATP binding cassette subfamily A member 8)
- ABCA9 (ATP binding cassette subfamily A member 9)
- ABCB11 (ATP binding cassette subfamily B member 11)
- ABCB4 (ATP binding cassette subfamily B member 4)
- ABCB5 (ATP binding cassette subfamily B member 5)
- ABCB8 (ATP binding cassette subfamily B member 8)
- ABCC1 (ATP binding cassette subfamily C member 1 (ABCC1 blood group))
- ABCC10 (ATP binding cassette subfamily C member 10)
- ABCC11 (ATP binding cassette subfamily C member 11)
- ABCC12 (ATP binding cassette subfamily C member 12)
- ABCC2 (ATP binding cassette subfamily C member 2)
- ABCC3 (ATP binding cassette subfamily C member 3)
- ABCC4 (ATP binding cassette subfamily C member 4 (PEL blood group))
- ABCC5 (ATP binding cassette subfamily C member 5)
- ABCC6 (ATP binding cassette subfamily C member 6)
- ABCC8 (ATP binding cassette subfamily C member 8)
- ABCC9 (ATP binding cassette subfamily C member 9)
- ABCD4 (ATP binding cassette subfamily D member 4)
- ABCE1 (ATP binding cassette subfamily E member 1)
- ABCF2 (ATP binding cassette subfamily F member 2)
- ABCF3 (ATP binding cassette subfamily F member 3)
- ABCG1 (ATP binding cassette subfamily G member 1)
- ABCG2 (ATP binding cassette subfamily G member 2 (JR blood group))
- ABCG4 (ATP binding cassette subfamily G member 4)
- ABCG5 (ATP binding cassette subfamily G member 5)
- ABCG8 (ATP binding cassette subfamily G member 8)
- AK9 (adenylate kinase 9)
- ATM (ATM serine/threonine kinase)
- BRCA1 (BRCA1 DNA repair associated)
- CDK2 (cyclin dependent kinase 2)
- CFTR (CF transmembrane conductance regulator)
- CSNK2A1 (casein kinase 2 alpha 1)
- CTNNB1 (catenin beta 1)
- DYNC1H1 (dynein cytoplasmic 1 heavy chain 1)
- FN1 (fibronectin 1)
- GRB2 (growth factor receptor bound protein 2)
- ITGA4 (integrin subunit alpha 4)
- MSH2 (mutS homolog 2)
- NDUFA9 (NADH:ubiquinone oxidoreductase subunit A9)
- PKM (pyruvate kinase M1/2)
- RAD23B (RAD23 nucleotide excision repair protein B)
- SFN (stratifin)
- SRC (SRC proto-oncogene, non-receptor tyrosine kinase)
- STAT1 (signal transducer and activator of transcription 1)
- STAT3 (signal transducer and activator of transcription 3)
- TAP1 (transporter 1, ATP binding cassette subfamily B member)
- TAP2 (transporter 2, ATP binding cassette subfamily B member)
- TK1 (thymidine kinase 1)
- TRIB3 (tribbles pseudokinase 3)
- UBC (ubiquitin C)
- UBD (ubiquitin like modifier D)
- VCP (valosin containing protein)
- YWHAB (tyrosine 3-monooxygenase/tryptophan 5-monooxygenase activation protein beta)
- YWHAE (tyrosine 3-monooxygenase/tryptophan 5-monooxygenase activation protein epsilon)
- YWHAG (tyrosine 3-monooxygenase/tryptophan 5-monooxygenase activation protein gamma)
- YWHAH (tyrosine 3-monooxygenase/tryptophan 5-monooxygenase activation protein eta)
- YWHAQ (tyrosine 3-monooxygenase/tryptophan 5-monooxygenase activation protein theta)
- YWHAZ (tyrosine 3-monooxygenase/tryptophan 5-monooxygenase activation protein zeta)

Gene set: Titi monkey adenovirus ECC-2011 IVa2
